MBD6 (methyl-CpG binding domain protein 6)
Homo sapiens, ChEA3 tissue library, cervix

Content: genes co-expressed with the factor in samples of this tissue

Co-expressed genes (300):
CHERP MED25 SF3A2 RAB11B MAP1S SCAF1 RNF44 BTBD2 NR1H2 FBRSL1 PCGF2 ATN1 CRTC2 PTPN23 PTBP1 SGTA CCDC124 FKBP8 CARM1 ZYX GRIN2D SAMD1 RAVER1 ZC3H18 PRR12
U2AF2 DDA1 NPRL3 CAMSAP3 ZNF579 AC112497.1 ATXN2L DDX54 NOC4L SETD1A POLR2E ZMIZ2 PRKCSH TAF6 ORAI1 PRR14 ARHGDIA MRPL4 SF3B4 TMUB1 TCF3 HSPBP1 CNOT3 MAP2K7 SH2B2
ZNF865 TEAD4 HSPB1 SLC25A6 ZNF385A AC005077.14 KHSRP PLPPR2 SAMD10 NACC1 CDC37 MEF2B COPE OTX1 CDC34 MIF RP13-128O4.3 RBM42 PPDPF PEX14 PPP6R1 SMARCA4 RTL8A PRCC RRAS
TSC22D4 CSNK1G2 VPS37C DOT1L RAD23A CCDC86 PPAN-P2RY11 ATP6V0C ZNF628 ZNF787 NR2F6 PFN1 BAG6 KLF16 RAB40C STX1A DNAAF5 SH3GL1 DMTN WBP2 PAK4 DOHH CPTP ABCD1 NUP62
SNRNP70 ZNF777 FBRS FURIN PEMT CDC42EP1 BCL9L SHKBP1 ALG3 SF3A1 WIZ MAP3K10 PIP5K1C ZNF768 AKT1S1 SOX18 YIPF2 RPL28 RNF126 SAP25 ZNF653 MEN1 MLF2 B4GALT2 CSK
SPATC1L USF2 ZNF784 ARL8A BBLN CYBA BICRA ZNF296 IMPDH1 RARA ENTREP3 B4GALT3 ZNF358 ZNF282 FCHO1 RPL18 KRTAP5-1 FSCN1 UBQLN4 PTOV1 HMG20B EMD TICAM1 PRRC2A RAB5C
RNF208 UBAP2L CACTIN RELA UBQLN4P1 ANO8 ELK1 CC2D1A SRM ZBTB7B EIF3G TMEM109 SAMD4B TCEA2 FBXL16 ARF1 GMEB2 FAM222B XAB2 PLK1 INO80E CDR2L SPINDOC FXYD5 CAPNS1
SCYL1 POMGNT2 LYPD3 BARX1 ELF4 AC006011.4 AC068134.10 SOX12 R3HDM4 REXO1 MBOAT7 RP11-5A19.5 TLE5 CCDC166 FOXP4 SCAMP2 RNF187 ARRDC2 P2RY11 LRP5 THAP4 MCRIP2P1 SUPT5H SPACDR MINK1
METTL26 MEF2D TMEM92 CTU1 NCLN SCAND1 SRRT IQSEC2 SEPTIN9 GATA2 NCOR2 PPP4C LMAN2 WBP1LP2 AMH LLNLR-304A6.2 OGFR PYCR1 UPF1 PELP1 ZNRF2P1 HMGA1 CLTB UBE2M EFNA2
ISOC2 BCAT2 GRINA PPAN GADD45GIP1 NFKBIL1 HEY2 RAB35 KDELR1 ZNF524 TTC9B STRN4 GORASP1 RANBP3 SSTR5 ATP5MF-PTCD1 CCNP EEFSEC PIERCE1 TWF2 TMEM214 IDH3G UBTF MIER2 TMEM259
POLR2L SETD1B SIRT6 PRMT1 AGAP3 RP11-80H5.5 GDI1 SLC25A22 IRF3 AGPAT1 FARSA GIT1 PRICKLE3 REPIN1 MSLNL SIN3B TESK1 KLC2 CLPTM1 FAM174C CCNO RRP9 MRPL28 CCDC97 CDIP1
KCTD5 BCKDK DAZAP1 RP11-977G19.10 FLOT2 DRD4 CYB5R3 CTDNEP1 EMC6 NR1D1 CRIP1 MKNK2 DCAF15 ITPKA AP3D1 LTBR RHBDD2 POLR2A C6orf136 HPCAL1 MDH2 SLX9 PGAP6 JOSD2 ADAMTSL5
